microRNA set: P04393 Ras Pathway
Species: Rattus norvegicus
Database: miEAA, miRWalk Pathways mature

microRNAs (3):
rno-miR-24-3p rno-miR-290 rno-miR-384-5p
